Organism: Homo sapiens
Source: Orphanet rare diseases and associated genes

Associated genes (1):
- DUOX2 (dual oxidase 2): disease-causing germline mutation(s) (loss of function), PMID:25248169

Disease: Genetic transient congenital hypothyroidism
Genetic transient congenital hypothyroidism is a rare, thyroid disease characterized by a gene mutation induced, temporary deficiency of thyroid hormones at birth, which later reverts to normal with or without replacement therapy in the first few months or years of life.
Identifier: ORPHA:226316
Parent terms: is a Congenital hypothyroidism; is a Transient congenital hypothyroidism due to neonatal factor
